Cell type: Phagocyte, Brain
Species: Mus musculus
Database: CellMarker 2.0
Cell Ontology: CL:0000234
Papers: Induction of immunological tolerance to myelinogenic glial-restricted progenitor allografts. Brain : a journal of neurology 2019 (PMID 31529023)
Tissue: Brain
Condition: normal

Marker genes (1):
- Cd68 (CD68 antigen): experiment (PMID 31529023)
